positive regulation of cytoplasmic mRNA processing body assembly
Mus musculus, Gene Ontology annotations

Any process that increases the rate, frequency, or extent of the aggregation, arrangement and bonding together of proteins and RNA molecules to form a cytoplasmic mRNA processing body.

Identifier: GO:0010606
Parent terms: is a regulation of cytoplasmic mRNA processing body assembly; is a positive regulation of organelle assembly
Regulates: positively regulates P-body assembly
Aspect: biological process
Evidence codes: IDA direct assay; IEA electronic annotation; IMP mutant phenotype; ISO sequence orthology; ISS sequence or structural similarity

Genes annotated directly (6):
- Cnot1 (CCR4-NOT transcription complex, subunit 1): involved in, ISS; IEA; ISO
- Cnot2 (CCR4-NOT transcription complex, subunit 2): involved in, ISS; IEA; ISO
- Cnot6 (CCR4-NOT transcription complex, subunit 6): involved in, IEA; ISO
- Cnot6l (CCR4-NOT transcription complex, subunit 6-like): involved in, ISS; IEA; ISO
- Pan2 (PAN2 poly(A) specific ribonuclease subunit): involved in, IEA
- Pan3 (PAN3 poly(A) specific ribonuclease subunit): acts upstream of or within, IDA PMID:18625844; IMP PMID:18625844 | involved in, IEA
